Organism: Homo sapiens
Source: Harmonizome dataset GO Biological Process Annotations 2023
Set type: biological process
Association: gene-biological process associations from curated gene annotations
Measurement: association by literature curation

Genes (72):
ACTB, ADAM15, ADIPOQ, ADRB2, ADRB3, AKT1, ARRB2, ATP2A2, ATP2A3, AURKA, AURKB, B2M, BAG2, BAX, CAMK1, CARD16, CARD18, CAV1, CDKN1A, CFHR1, CFHR2, CFHR5, CSNK1E, CTNNBIP1, DAB2,
DACT1, DDX11, DISC1, DKK1, DNAJB2, DVL1, EFHB, GNL3L, GOLGA2, GSK3B, GTF2F1, HFE, IFIT1, IFIT2, ITGA4, ITGB1BP1, KDM1A, LRPAP1, LRRK2, MAP2, MAPK8, MITD1, NES, PARK7, PDGFB,
PEX14, PIN1, PPP1CA, PRKCD, PSME3IP1, PTPRF, RACK1, RALB, ROCK1, SLPI, SORL1, STYX, SYMPK, TFIP11, TLE5, TMBIM6, TMC8, TTBK1, TTBK2, USP33, XIRP1, ZFPM1

Gene set: negative regulation of protein binding
Any process that stops, prevents, or reduces the frequency, rate or extent of protein binding. (Gene Ontology, GO_0032091)
Link: http://amigo.geneontology.org/amigo/term/GO_0032091
